CCND2 (cyclin D2) (part 3 of 3)
Homo sapiens, GTRD 20.06

Method: at least one ChIP-seq meta-cluster of the factor in the promoter, -1000 to +100 bp from the transcription start site

Bound genes, continued:
PIGC, PIGH, PIGL, PIGM, PIGO, PIGO-AS1, PIGP, PIGQ, PIGT, PIGU, PIGV, PIGW, PIGX, PIH1D1, PIH1D2, PIK3C2A, PIK3CB, PIK3CG, PIK3IP1, PIK3R2, PIK3R3, PIK3R4, PIM1, PINK1, PINX1,
PIP4K2B, PIP4P1, PIP4P2, PIP5K1B, PIP5K1C, PIP5KL1, PISD, PITHD1, PITPNA, PITPNA-AS1, PITPNB, PITRM1, PITX1, PJVK, PKD1, PKD1P6, PKD2, PKD2L2, PKIG, PKM, PKMYT1, PKN1, PKN2, PKNOX1, PLA2G12A,
PLAA, PLAC8, PLAG1, PLAGL2, PLCB3, PLCG1, PLCXD2, PLEC, PLEKHA8, PLEKHF1, PLEKHF2, PLEKHG4, PLEKHJ1, PLEKHM2, PLEKHO1, PLEKHO2, PLGRKT, PLIN3, PLK1, PLK2, PLOD1, PLOD3, PLP2, PLPBP, PLPP6,
PLRG1, PLS1, PLSCR1, PLSCR3, PLXDC1, PLXNA2, PLXNB2, PMEL, PMF1, PMF1-BGLAP, PMPCA, PMPCB, PMS2CL, PMS2P3, PMVK, PNP, PNPLA6, PNPLA7, PNPLA8, PNPT1, PNRC1, POC5, POFUT1, POFUT2, POFUT3,
POGK, POGLUT2, POLA2, POLB, POLD3, POLD4, POLE, POLE4, POLG, POLG-DT, POLQ, POLR1A, POLR1B, POLR1E, POLR1F, POLR1H, POLR1HASP, POLR2B, POLR2C, POLR2D, POLR2E, POLR2F, POLR2G, POLR2H, POLR2J4,
POLR2L, POLR2M, POLR3A, POLR3B, POLR3C, POLR3D, POLR3E, POLR3F, POLR3G, POLR3H, POM121C, POM121L2, POMGNT1, POMP, POMT1, POP1, POP7, POR, POU2AF1, POU2F1, POU2F2, PPARA, PPARD, PPARGC1A, PPAT,
PPCDC, PPDPF, PPEF1, PPFIA1, PPFIA4, PPFIBP2, PPHLN1, PPIB, PPID, PPIE, PPIH, PPIL2, PPIL3, PPIL6, PPIP5K2, PPM1A, PPM1B, PPM1D, PPM1G, PPM1H, PPM1N, PPOX, PPP1CA, PPP1CC, PPP1R10,
PPP1R12A, PPP1R12B, PPP1R12C, PPP1R15A, PPP1R15B, PPP1R2, PPP1R21, PPP1R35, PPP1R37, PPP1R3D, PPP1R3E, PPP1R3F, PPP1R7, PPP2CA, PPP2CB, PPP2R2A, PPP2R5A, PPP3CB, PPP3CB-AS1, PPP3CC, PPP3R1, PPP4C, PPP5D1P, PPP6C, PPP6R1,
PPP6R2, PPP6R3, PPRC1, PPT1, PPTC7, PPWD1, PQBP1, PRAME, PRAME-AS, PRANCR, PRCP, PRDM10-DT, PRDM11, PRDM2, PRDM4, PRDM8, PRDX2, PRDX3, PRDX4, PRDX6, PRELID2, PRELID3A, PRELID3B, PREPL, PRIM2,
PRIMPOL, PRKAA1, PRKAB2, PRKAG1, PRKAR2B, PRKCSH, PRKD3, PRKDC, PRKRA, PRMT1, PRMT2, PRMT2IP, PRMT3, PRMT5, PRMT5-DT, PRMT9, PRNP, PRORSD1P, PROSER1, PRP4K, PRPF18, PRPF19, PRPF3, PRPF4, PRPF40A,
PRPF40B, PRPF6, PRPS1, PRPSAP1, PRPSAP2, PRR14, PRR14L, PRRC1, PRRC2A, PRRC2B, PRRC2C, PRRG2, PRSS12, PRUNE1, PRXL2B, PSAT1, PSCA, PSD, PSD3, PSD4, PSEN1, PSENEN, PSKH1, PSMA1, PSMA3,
PSMA3-AS1, PSMA6, PSMA7, PSMB3, PSMB4, PSMB5, PSMB6, PSMB7, PSMC1, PSMC3IP, PSMC4, PSMC5, PSMD1, PSMD12, PSMD13, PSMD14, PSMD14-DT, PSMD4, PSMD5, PSMD6, PSMD8, PSMD9, PSME1, PSME3, PSME3IP1,
PSME4, PSMF1, PSMG2, PSMG3, PSMG3-AS1, PSMG4, PSPC1, PSPH, PSRC1, PSTK, PTBP3, PTCD1, PTCH1, PTDSS1, PTDSS2, PTEN, PTGER4, PTGES2, PTGES2-DT, PTGES3L, PTGES3L-AARSD1, PTGR3, PTHLH, PTK2, PTK2B,
PTK6, PTMA, PTOV1, PTOV1-AS1, PTPDC1, PTPN1, PTPN11, PTPN12, PTPN3, PTPN6, PTPN7, PTPN9, PTPRA, PTPRD, PTPRD-AS1, PTPRE, PTPRG, PTPRK, PTPRU, PTRH2, PTTG1, PTTG1IP, PUM2, PUM3, PURA,
PUS1, PUS3, PUSL1, PWWP3A, PXK, PXMP2, PXN, PXN-AS1, PXT1, PXYLP1, PYCR1, PYCR2, PYCR3, PYGO2, PYM1, PYURF, QARS1, QPCT, QPCTL, QRICH1, QRSL1, QTGAL, QTMAN, R3HCC1, R3HDM1,
R3HDM2, R3HDM2-DT, R3HDM4, RAB11A, RAB11B, RAB11B-AS1, RAB11FIP1, RAB21, RAB22A, RAB23, RAB26, RAB28, RAB33B, RAB33B-AS1, RAB3A, RAB3GAP1, RAB3GAP2, RAB40B, RAB43, RAB4B, RAB5A, RAB5B, RAB5C, RAB6A, RAB9A,
RABEP2, RABGAP1L, RABGAP1L-DT, RABGEF1, RABGGTB, RABL2B, RAC2, RACK1, RAD1, RAD18, RAD21, RAD21L1, RAD23B, RAD51B, RAD51C, RAD51D, RAD52, RAD54L, RAD9B, RAE1, RAF1, RAG1, RAI1, RAI14, RALA,
RALB, RALGAPB, RALGPS1, RAMAC, RANBP2, RANBP6, RANGAP1, RAP1B, RAP1GDS1, RAP2A, RAP2B, RAP2C, RAPGEF1, RAPGEF3, RARA, RARS1, RASAL2, RASAL2-AS1, RASGRP3, RASSF4, RASSF6, RAVER1, RB1, RB1-DT, RBAK,
RBAK-RBAKDN, RBBP5, RBFA, RBFOX2, RBKS, RBL1, RBM10, RBM14, RBM14-RBM4, RBM17, RBM25, RBM3, RBM39, RBM41, RBM45, RBM47, RBMX, RBMXL1, RBPJ, RCAN1, RCBTB2, RCC1L, RCC2, RCCD1, RCE1,
RCN1, RCN2, RCOR1, RDH11, RDH13, RECQL, RECQL4, REEP4, REEP5, RELT, REPIN1, REPS1, RER1, RERE, RESF1, REST, RETREG1, RETREG3, REV3L, REXO2, REXO4, RFC2, RFC5, RFESD, RFFL,
RFK, RFNG, RFT1, RFWD3, RFX2, RFX5, RFX7, RGL1, RGS1, RGS14, RGS16, RGS3, RGS5, RGS9, RHBDD2, RHCE, RHOA, RHOF, RHOG, RHOH, RHOT2, RHPN2, RIBC1, RIC1, RIC8A,
RICTOR, RIDA, RILP, RIMS3, RINT1, RIOX1, RIOX2, RIPK1, RIT1, RLF, RLIG1, RLIM, RLN1, RMC1, RMDN1, RMDN3, RMI1, RMI2, RMND1, RMRP, RN7SKP175, RN7SKP9, RN7SL1, RN7SL160P, RN7SL38P,
RN7SL521P, RN7SL525P, RN7SL592P, RN7SL623P, RN7SL688P, RN7SL774P, RNA5SP21, RNA5SP283, RNASEH1, RNASEH1-DT, RNASEL, RNF10, RNF103, RNF103-CHMP3, RNF11, RNF113A, RNF114, RNF115, RNF121, RNF122, RNF126, RNF135, RNF141, RNF146, RNF149,
RNF157-AS1, RNF166, RNF167, RNF181, RNF19B, RNF2, RNF213, RNF213-AS1, RNF214, RNF216, RNF216P1, RNF220, RNF24, RNF25, RNF38, RNF40, RNF41, RNF43, RNF44, RNF6, RNFT2, RNPEPL1, RNPS1, RNU1-2, RNU1-88P,
RNU11, RNU2-17P, RNU2-37P, RNU5B-1, RNU5E-4P, RNU5E-6P, RNU5F-1, RNU6-1262P, RNU6-1276P, RNU6-351P, RNU6-429P, RNU6-9, RNU6-92P, RNU7-1, RNVU1-14, RNVU1-15, RNVU1-22, RNVU1-26, RNVU1-28, RNVU1-2A, RO60, ROBO1, ROCK2, ROM1, ROMO1,
ROR2, RP9, RPA1, RPA2, RPAP1, RPAP2, RPL10, RPL10A, RPL11, RPL12, RPL13, RPL13A, RPL13P5, RPL15, RPL17, RPL17-C18orf32, RPL18, RPL18A, RPL21, RPL22, RPL22L1, RPL23, RPL23A, RPL23AP79, RPL23AP82,
RPL26, RPL26L1, RPL26L1-AS1, RPL27, RPL27A, RPL28, RPL29, RPL3, RPL31, RPL32, RPL34, RPL34-DT, RPL36, RPL36A, RPL36A-HNRNPH2, RPL36AL, RPL37A, RPL37A-DT, RPL38, RPL39, RPL39L, RPL4, RPL41, RPL5, RPL6,
RPL7, RPL7A, RPL7L1, RPL7P50, RPL9, RPLP0, RPLP2, RPN1, RPP21, RPP25L, RPP38, RPP38-DT, RPRD1A, RPRD1B, RPRD2, RPS11, RPS12, RPS14, RPS15, RPS15A, RPS16P6, RPS17, RPS19, RPS2, RPS20,
RPS23, RPS24, RPS26, RPS27, RPS27A, RPS27L, RPS28, RPS29, RPS29P32, RPS3, RPS3A, RPS4X, RPS6, RPS6KA1, RPS6KA3, RPS6KB1, RPS6KB2, RPS6KC1, RPS7, RPS8, RPS9, RPSA, RPSAP31, RPUSD3, RRAGC,
RRAGC-DT, RRAS, RRM2, RRN3, RRN3P1, RRP15, RRP1B, RRP7A, RRP8, RSAD1, RSAD2, RSBN1L, RSF1, RSPH14, RSPH3, RSPRY1, RSRC1, RSRC2, RSRP1, RTCA, RTEL1, RTF1, RTF2, RTKN2, RTL10,
RTL5, RTL8A, RTL9, RTN2, RTN4IP1, RTRAF, RUFY1, RUFY3, RUNDC1, RUNX3, RUSC1, RUSC1-AS1, RUSC2, RUVBL1, RUVBL1-AS1, RUVBL2, RWDD1, RWDD2B, RWDD3, RWDD3-DT, RXRA, RXYLT1, S100A11, S100PBP, SAAL1,
SACK1D, SACK1G, SACS, SAE1, SAFB, SAFB2, SAMD10, SAMD11, SAMD4B, SAMM50, SAP18, SAP30, SAP30-DT, SAP30L, SAP30L-AS1, SAR1B, SARAF, SARM1, SARS1, SART3, SASH3, SAT1, SAT1-DT, SAXO2, SAXO6,
SAYSD1, SBDSP1, SBF1, SBK1, SBNO2, SCAF1, SCAF11, SCAF4, SCAF8, SCAMP2, SCAMP3, SCAMP5, SCAND3, SCAND3-AS1, SCARB2, SCARNA2, SCML1, SCN3B, SCN8A, SCNN1G, SCO1, SCO2, SCOC, SCP2, SCPEP1,
SCYL1, SCYL3, SDAD1, SDCBP, SDCBP2-AS1, SDCCAG8, SDE2, SDF2, SDHAF1, SDHAF2, SDHAF4, SDHAP4, SDHC, SDR42E1, SDSL, SEC13, SEC16A, SEC22A, SEC22B, SEC23IP, SEC31A, SEC61A1, SEC61B, SEC61G, SEC61G-DT,
SEC62, SEC63, SECISBP2, SECISBP2L, SEH1L, SELENOF, SELENOS, SELENOT, SELENOW, SELPLG, SEMA3B, SEMA3D, SEMA3G, SEMA4A, SEMA4B, SEMA4C, SEMA4D, SEMA4F, SEMA6C, SEMA7A, SENP2, SENP3, SENP5, SENP6, SEPTIN3,
SEPTIN7P13, SEPTIN7P2, SEPTIN7P9, SERAC1, SERBP1, SERF2, SERGEF, SERINC5, SERP1, SERPINE2, SERPINI1, SERTAD2, SESN1, SET, SETBP1, SETD1A, SETD2, SETD4, SETD9, SETDB1, SETDB2, SETX, SEZ6, SF1, SF3A1,
SF3A2, SF3A3, SF3B1, SF3B2, SF3B5, SF3B6, SFPQ, SFXN2, SFXN5, SGCE, SGK1, SGK3, SGO2, SGSM3, SH2B1, SH2B2, SH2D3A, SH2D3C, SH2D6, SH3BGR, SH3BGRL, SH3BP5L, SH3GL1, SHARPIN, SHC1,
SHCBP1, SHISA5, SHKBP1, SHLD2, SHLD3, SHROOM1, SIAE, SIGMAR1, SIK2, SIK3, SIKE1, SIN3B, SINHCAF, SIPA1L1, SIPA1L3, SIRAL2, SIRT3, SIVA1, SKA3, SKI, SKIC2, SKIC8, SKIDA1, SKP1, SKP2,
SLAIN2, SLAMF7, SLC10A3, SLC10A7, SLC12A6, SLC15A4, SLC16A1, SLC16A10, SLC16A13, SLC19A1, SLC19A2, SLC1A4, SLC1A5, SLC20A1, SLC24A1, SLC25A1, SLC25A10, SLC25A11, SLC25A12, SLC25A14, SLC25A16, SLC25A17, SLC25A19, SLC25A20, SLC25A22,
SLC25A25, SLC25A32, SLC25A37, SLC25A39, SLC25A4, SLC25A40, SLC25A42, SLC25A51, SLC26A2, SLC26A6, SLC28A2-AS1, SLC2A11, SLC2A12, SLC2A3, SLC2A9, SLC30A1, SLC30A5, SLC30A6, SLC30A6-DT, SLC31A2, SLC33A1, SLC33A2, SLC35A2, SLC35A3, SLC35B1,
SLC35D1, SLC35E2B, SLC35F5, SLC35F6, SLC37A3, SLC38A1, SLC38A10, SLC39A1, SLC39A11, SLC39A3, SLC39A4, SLC39A9, SLC3A2, SLC44A1, SLC45A4, SLC48A1, SLC4A1AP, SLC4A2, SLC4A4, SLC5A6, SLC60A2, SLC60A2-DT, SLC66A1, SLC66A2, SLC66A3,
SLC67A2, SLC75A1, SLC7A11, SLC7A5, SLC7A5P1, SLC7A6, SLC7A7, SLC9A1, SLC9A3-OT1, SLC9A8, SLC9D1, SLCO3A1, SLFN12, SLIRP, SLK, SLMAP, SLTM, SLU7, SLX9, SMAD1, SMAD5, SMAD7, SMAP1, SMAP2, SMARCA4,
SMARCB1, SMARCC1, SMARCC2, SMARCD1, SMARCD3, SMARCE1, SMC1A, SMC5, SMDT1, SMG1, SMG1P1, SMG1P3, SMG8, SMG9, SMIM12, SMIM15, SMIM2-AS1, SMIM20, SMIM7, SMNDC1, SMPD1, SMPD2, SMPD3, SMTN, SMU1,
SMURF2, SMYD3, SMYD4, SNAI1, SNAI3-AS1, SNAP23, SNAP29, SNAP47, SNAP91, SNAPC1, SNAPC2, SNAPC3, SNAPC4, SNAPIN, SNF8, SNHG1, SNHG10, SNHG11, SNHG12, SNHG15, SNHG17, SNHG19, SNHG25, SNHG26, SNHG29,
SNHG32, SNHG33, SNHG4, SNHG5, SNHG7, SNHG8, SNIP1, SNORA13, SNORA16A, SNORA21, SNORA24, SNORA26, SNORA50C, SNORA78, SNORA7A, SNORD104, SNORD105, SNORD118, SNORD12C, SNORD13, SNORD15A, SNORD25, SNORD26, SNORD27, SNORD42B,
SNORD43, SNORD45C, SNORD46, SNORD48, SNORD49A, SNORD54, SNORD55, SNORD58B, SNORD60, SNORD84, SNORD95, SNRK, SNRNP200, SNRNP27, SNRNP70, SNRPA1, SNRPA1-DT, SNRPB, SNRPC, SNRPD1, SNRPD2, SNRPD3, SNRPE, SNRPF, SNRPF-DT,
SNTB2, SNU13, SNUPN, SNX1, SNX12, SNX13, SNX15, SNX16, SNX18, SNX19, SNX2, SNX24, SNX27, SNX3, SNX32, SNX4, SNX5, SNX6, SOCS1, SOCS4, SOCS7, SOD1, SOD2, SORBS1, SORT1,
SOS1, SOS2, SOWAHB, SOWAHD, SOX2-OT, SOX6, SP100, SP110, SP140L, SP3, SP6, SPA17, SPACA5, SPAG1, SPAG16, SPAG4, SPAG5, SPATA20, SPATA4, SPATA6, SPATS2, SPECC1L, SPECC1L-ADORA2A, SPEN, SPESP1,
SPG21, SPHK2, SPI1, SPICE1, SPIN2B, SPMIP4, SPOCK1, SPOPL, SPOUT1, SPPL2A, SPPL2B, SPRED2, SPRING1, SPRTN, SPRY1, SPRYD3, SPRYD4, SPRYD7, SPTAN1, SPTLC1, SPTSSB, SQSTM1, SRA1, SRBD1, SRCAP,
SRD5A1, SRD5A3-AS1, SREK1, SRFBP1, SRI, SRM, SRP14, SRP14-DT, SRP19, SRP54, SRP72, SRP9, SRPK1, SRPRA, SRPRB, SRR, SRRM5, SRSF2, SRSF3, SRSF5, SRSF6, SRSF7, SRSF8, SRSF9, SRXN1,
SS18L1, SSBP1, SSBP2, SSBP3, SSBP4, SSH1, SSNA1, SSR2, SSR4P1, SSX2IP, ST20, ST20-MTHFS, ST3GAL1, ST3GAL5, ST6GAL1, ST6GALNAC6, ST7L, STAG2, STAG3L5P, STAM2, STAP2, STARD10, STARD3, STARD3NL, STARD5,
STARD7, STAT1, STAT3, STAT4-AS1, STAT5A, STAU2, STEAP1, STEEP1, STIL, STIM2, STIM2-AS1, STIP1, STK11, STK17B, STK24, STK32C, STK36, STK38, STKLD1, STMN1, STMN3, STMP1, STN1, STOM, STOML1,
STOML2, STPG1, STRADB, STRAP, STRIP2, STRN, STT3B, STUB1, STUB1-DT, STX16, STX16-NPEPL1, STX17, STX18, STX18-AS1, STX3, STX8, STXBP1, STXBP3, STXBP5L, STYK1, SUCLG1, SUCLG2-DT, SUGCT, SUGP2, SULF2,
SULT6B1, SUMO1, SUMO2, SUOX, SUPT16H, SUPT20H, SUPT3H, SUPT5H, SUPT6H, SUPT7L, SURF1, SURF2, SURF4, SURF6, SUSD6, SUZ12, SVBP, SVIP, SWI5, SWSAP1, SYAP1, SYCE2, SYMPK, SYN3, SYNE1,
SYNJ1, SYNM, SYP, SYS1, SYS1-DBNDD2, SYT1, SYT9-AS1, SYTL1, SYTL2, SYVN1, SZRD1, SZT2, TAB1, TACC1, TACC3, TADA2A, TADA2B, TAF12, TAF13, TAF15, TAF1A, TAF1A-AS1, TAF1D, TAF2, TAF3,
TAF4, TAF4B, TAF5, TAF8, TAF9B, TAFA2, TAFAZZIN, TAGLN2, TAMM41, TANGO2, TANK, TAOK1, TAOK3, TAPBPL, TAPT1, TAPT1-AS1, TARS1, TARS3, TAS1R1, TATDN1, TATDN2, TATDN3, TBC1D10A, TBC1D12, TBC1D13,
TBC1D14, TBC1D2, TBC1D20, TBC1D22A, TBC1D22B, TBC1D24, TBC1D30, TBC1D31, TBC1D5, TBC1D8, TBC1D8-AS1, TBC1D8B, TBC1D9, TBC1D9B, TBCA, TBCC, TBCCD1, TBCD, TBILA, TBL1X, TBL2, TBL3, TBPL1, TBX1, TBX6,
TCEA1, TCEA2, TCEANC2, TCF12, TCF25, TCF3, TCF4, TCOF1, TCP11L1, TCTA, TDG, TDP1, TDP2, TDRD7, TEAD1, TEC, TECR, TEDC2, TEF, TEN1, TEN1-CDK3, TENT2, TENT4B, TERF1, TERF2,
TES, TESMIN, TESPA1, TET3, TEX10, TEX14, TEX2, TEX22, TEX261, TEX30, TEX38, TEX9, TFAM, TFEB, TFRC, TGDS, TGOLN2, THAP1, THAP3, THAP4, THAP5, THAP7, THAP7-AS1, THAP9, THAP9-AS1,
THBS1, THBS3-AS1, THEM4, THG1L, THOC5, THOP1, THSD4, THUMPD2, TICAM1, TICRR, TIFA, TIGD1, TIGD2, TIGD3, TIGD4, TIGD7, TIMCC, TIMELESS, TIMM10B, TIMM13, TIMM17B, TIMM21, TIMM22, TIMM23B, TIMM29,
TIMM8A, TIMM9, TIMMDC1, TIMP2, TIPARP, TIPE1, TIPIN, TIRAP, TJAP1, TJP2, TJP3, TK1, TK2, TLCD3B, TLE1, TLE1-DT, TLE3, TLE6, TLK2, TLN1, TLN2, TM2D1, TM2D2, TM2D3, TM7SF2,
TM9SF1, TM9SF2, TM9SF3, TMA7, TMBIM1, TMBIM4, TMBIM6, TMC6, TMC8, TMCO1, TMCO6, TMED3, TMED7, TMED7-TICAM2, TMED9, TMEM101, TMEM105, TMEM106A, TMEM106C, TMEM11, TMEM11-DT, TMEM116, TMEM121, TMEM123, TMEM123-DT,
TMEM126A, TMEM126B, TMEM127, TMEM128, TMEM129, TMEM131, TMEM131L, TMEM134, TMEM138, TMEM145, TMEM147, TMEM147-AS1, TMEM14C, TMEM154, TMEM160, TMEM161A, TMEM161B, TMEM161B-DT, TMEM165, TMEM167B, TMEM177, TMEM179B, TMEM18, TMEM182, TMEM185A,
TMEM186, TMEM187, TMEM201, TMEM203, TMEM208, TMEM209, TMEM214, TMEM217, TMEM222, TMEM223, TMEM230, TMEM242, TMEM245, TMEM258, TMEM263, TMEM263-DT, TMEM267, TMEM33, TMEM38A, TMEM39A, TMEM41A, TMEM42, TMEM50B, TMEM59, TMEM62,
TMEM63B, TMEM69, TMEM70, TMEM80, TMEM87A, TMEM87B, TMEM9, TMEM94, TMEM98, TMEM9B, TMOD3, TMPO, TMPOP2, TMPPE, TMSB10, TMT1A, TMTC4, TMUB1, TMX1, TMX3, TMX4, TNFAIP3, TNFRSF10A, TNFRSF10A-DT, TNFRSF10B,
TNFRSF13B, TNFRSF14, TNFRSF1A, TNFRSF1B, TNFRSF21, TNFSF13, TNIP2, TNK2, TNPO1, TNPO3, TNRC6B, TNRC6C, TNS2-AS1, TNS3, TOB1, TOB1-AS1, TOB2, TOE1, TOLLIP, TOLLIP-DT, TOM1, TOMM22, TOMM40L, TOMM5, TOMM6,
TOMM70, TONSL, TOP1, TOP2A, TOP2B, TOP3B, TOR1A, TOR1AIP2, TOR1B, TOR3A, TOR4A, TOX2, TP53, TP53BP1, TP53BP2, TP53INP1, TP63, TPCN1, TPD52, TPGS1, TPI1, TPI1P2, TPM3, TPM3P9, TPM4,
TPMT, TPP1, TPP2, TPPP, TPRA1, TPRKB, TPRN, TPST2, TRA2A, TRA2B, TRABD, TRADD, TRAF1, TRAF2, TRAF3IP2-AS1, TRAF4, TRAF6, TRAF7, TRAFD1, TRAIP, TRAK2, TRAM1, TRAM2, TRAM2-AS1, TRAPPC1,
TRAPPC10, TRAPPC12, TRAPPC13, TRAPPC14, TRAPPC2L, TRAPPC3, TRAPPC3L, TRAPPC5, TRAPPC6B, TRAPPC9, TRAV8-2, TRBV8-1, TRCR1, TRGV7, TRIB1, TRIM13, TRIM15, TRIM22, TRIM23, TRIM25, TRIM28, TRIM32, TRIM33, TRIM47, TRIM52,
TRIM61, TRIM65, TRIOBP, TRIP10, TRIP4, TRIR, TRMT1, TRMT11, TRMT44, TRMT9B, TRNT1, TROAP, TRPC4AP, TRPM8, TRPT1, TRPV3, TRRAP, TRUB1, TSC1, TSC22D3, TSC22D4, TSEN15, TSEN54, TSLIG3B, TSN,
TSNARE1, TSPAN10, TSPAN17, TSPAN3, TSPAN4, TSPAN5, TSPYL2, TSR1, TSR2, TSSK6, TST, TSTD1, TSTD2, TTC1, TTC13, TTC14, TTC14-DT, TTC19, TTC28-AS1, TTC3, TTC32, TTC33, TTC38, TTC39A, TTC4,
TTC5, TTC7A, TTC7B, TTC9C, TTF1, TTI1, TTI2, TTL, TTLL1, TTLL12, TTLL4, TTPA, TTPAL, TTYH2, TUBA1B, TUBA1C, TUBA4A, TUBB, TUBB2A, TUBB4B, TUBD1, TUBE1, TUBG1, TUBG2, TUBGCP4,
TULP3, TUSC2, TUT1, TVP23B, TWF1, TXLNG, TXN, TXN2, TXNDC12, TXNDC15, TXNDC9, TXNL4A, TXNL4B, TXNRD1, TXNRD2, TXNRD3, TYW1, TYW1B, TYW3, TYW5, U2AF1L4, U2AF2, U2SURP, U2SURP-AS1, UACA,
UBA1, UBA3, UBA5, UBA52, UBAC1, UBALD1, UBALD2, UBAP1, UBAP2, UBB, UBE2A, UBE2B, UBE2C, UBE2D1, UBE2D2, UBE2D4, UBE2E1, UBE2E2, UBE2E2-DT, UBE2F, UBE2F-SCLY, UBE2G2, UBE2H, UBE2I, UBE2K,
UBE2L3, UBE2N, UBE2Q1, UBE2Q2P1, UBE2S, UBE2T, UBE2V1, UBE3A, UBE3B, UBE3C, UBE4A, UBL5, UBOX5, UBP1, UBR3, UBR4, UBTD1, UBTF, UBXN1, UBXN2A, UBXN8, UCHL1, UCHL1-DT, UCHL3, UCHL5,
UCK1, UEVLD, UFD1-AS1, UFM1, UGCG, UGDH, UGDH-AS1, UGGT1, UGGT2, UGP2, UGT3A2, UHMK1, UHRF1, UIMC1, ULK4, UNC119, UNC45A, UNC50, UNC5B, UNG, UPF1, UPF3A, UPRT, UQCC2, UQCC3,
UQCC4, UQCC5, UQCC6, UQCRC1, UQCRQ, URB1, URGCP, URM1, UROD, USB1, USF2, USP15, USP16, USP18, USP19, USP20, USP22, USP24, USP25, USP27X, USP27X-DT, USP28, USP3-AS1, USP30, USP34,
USP34-DT, USP35, USP37, USP38, USP38-DT, USP39, USP42, USP46, USP46-DT, USP48, USP54, UTP11, UTP14A, UTP18, UTP25, UTP4, UTP6, UVSSA, UXS1, UXT, VAMP1, VAMP2, VAMP3, VAMP4, VAMP7,
VAMP8, VAPA, VARS1, VARS2, VASP, VAV1, VBP1, VCPIP1, VCPKMT, VDAC2, VDR, VEGFA, VEZF1, VILL, VIM, VIPR1, VIRMA, VIRMA-DT, VLDLR-AS1, VMA22, VMAC, VMP1, VPS13B, VPS13B-DT, VPS13D,
VPS18, VPS25, VPS28, VPS29, VPS33B, VPS33B-DT, VPS35, VPS37C, VPS37D, VPS45, VPS4A, VPS51, VPS53, VPS72, VPS9D1, VPS9D1-AS1, VRK1, VRK3, VRTN, VSIG10, VTA1, VTI1B, VTRNA1-1, VWA5A, VWA7,
VWA8, VWA8-AS1, WAC, WAPL, WAPL-DT, WASF1, WASF2, WASF3, WASHC2A, WASHC2C, WASHC2FP, WASHC5, WBP2NL, WBP4, WDCP, WDFY1, WDHD1, WDR11, WDR11-DT, WDR24, WDR3, WDR31, WDR36, WDR37, WDR38,
WDR41, WDR45, WDR45B, WDR47, WDR48, WDR53, WDR55, WDR6, WDR64, WDR70, WDR74, WDR75, WDR76, WDR83, WDR89, WDR90, WDR91, WDTC1, WEE2-AS1, WHAMM, WIPF1, WIZ, WNK1, WNT10A, WNT5B,
WRAP53, WRAP73, WSCD1, WTAP, WWC1, WWC2, WWOX, WWP1, WWP2, XBP1, XKR9, XKRX, XNDC1N, XPC, XPNPEP1, XPO4, XPOT, XRCC2, XRCC3, XRCC5, XRN2, XTBD1, XXYLT1, YAE1, YAE1-DT,
YARS1, YBX1, YBX3, YEATS2, YES1, YIPF1, YIPF2, YIPF4, YIPF5, YIPF6, YIPF7, YJU2, YJU2B, YKT6, YLPM1, YOD1, YPEL3, YPEL3-DT, YPEL5, YTHDF2, YWHAE, YWHAQ, YWHAZ, YY1, Y_RNA,
Z93930.2, Z97198.1, Z98752.4, Z99572.1, ZBBX, ZBED8, ZBTB10, ZBTB12, ZBTB14, ZBTB22, ZBTB24, ZBTB3, ZBTB35, ZBTB37, ZBTB38, ZBTB39, ZBTB4, ZBTB40, ZBTB41, ZBTB42, ZBTB43, ZBTB45, ZBTB48, ZBTB5, ZBTB7A,
ZBTB7B, ZBTB9, ZC2HC1A, ZC2HC1C, ZC3H12A, ZC3H12C, ZC3H13, ZC3H3, ZC3H4, ZC3H6, ZC3H7A, ZC3H7B, ZC3H8, ZC3HC1, ZCCHC10, ZCCHC8, ZCRB1, ZCWPW1, ZCWPW2, ZDBF2, ZDHHC12, ZDHHC13, ZDHHC14, ZDHHC24, ZDHHC4,
ZDHHC5, ZDHHC8, ZFAND1, ZFAND2B, ZFAND3, ZFAND4, ZFAND5, ZFAND6, ZFAS1, ZFAT, ZFP1, ZFP36, ZFP37, ZFP41, ZFP62, ZFP69, ZFP90, ZFR, ZFTRAF1, ZFYVE19, ZFYVE21, ZKSCAN1, ZKSCAN2, ZKSCAN2-DT, ZKSCAN3,
ZKSCAN4, ZKSCAN8, ZMAT2, ZMAT3, ZMAT5, ZMIZ1-AS1, ZMIZ2, ZMPSTE24, ZMYM5, ZNF100, ZNF106, ZNF12, ZNF121, ZNF133, ZNF134, ZNF138, ZNF14, ZNF142, ZNF143, ZNF143-AS1, ZNF146, ZNF16, ZNF165, ZNF169, ZNF174,
ZNF18, ZNF181, ZNF182, ZNF184, ZNF189, ZNF195, ZNF20, ZNF200, ZNF205, ZNF212, ZNF213, ZNF213-AS1, ZNF215, ZNF217, ZNF219, ZNF224, ZNF227, ZNF23, ZNF24, ZNF248, ZNF252P, ZNF252P-AS1, ZNF253, ZNF266, ZNF267,
ZNF271P, ZNF274, ZNF277, ZNF280B, ZNF280C, ZNF280D, ZNF286A, ZNF296, ZNF3, ZNF302, ZNF317, ZNF319, ZNF326, ZNF33B, ZNF341-AS1, ZNF343, ZNF345, ZNF346, ZNF35, ZNF350, ZNF354A, ZNF358, ZNF37A, ZNF385A, ZNF391,
ZNF398, ZNF410, ZNF414, ZNF425, ZNF428, ZNF430, ZNF436, ZNF436-AS1, ZNF443, ZNF444, ZNF445, ZNF446, ZNF451, ZNF473, ZNF480, ZNF486, ZNF493, ZNF500, ZNF506, ZNF512B, ZNF517, ZNF518A, ZNF519, ZNF521, ZNF524,
ZNF525, ZNF526, ZNF527, ZNF542P, ZNF544, ZNF546, ZNF554, ZNF555, ZNF563, ZNF565, ZNF567, ZNF56P, ZNF576, ZNF580, ZNF581, ZNF583, ZNF584, ZNF585A, ZNF589, ZNF598, ZNF607, ZNF608, ZNF609, ZNF611, ZNF616,
ZNF621, ZNF622, ZNF623, ZNF627, ZNF628, ZNF639, ZNF646, ZNF652, ZNF652-AS1, ZNF668, ZNF669, ZNF670, ZNF670-ZNF695, ZNF671, ZNF674, ZNF674-AS1, ZNF675, ZNF687, ZNF689, ZNF691, ZNF691-DT, ZNF692, ZNF692-DT, ZNF696, ZNF700,
ZNF708, ZNF709, ZNF713, ZNF717, ZNF718, ZNF724, ZNF737, ZNF74, ZNF746, ZNF749, ZNF75A, ZNF75D, ZNF76, ZNF761, ZNF765, ZNF766, ZNF767P, ZNF768, ZNF770, ZNF772, ZNF773, ZNF774, ZNF775, ZNF776, ZNF778,
ZNF778-DT, ZNF780B, ZNF782, ZNF783, ZNF784, ZNF787, ZNF789, ZNF79, ZNF790, ZNF8, ZNF8-DT, ZNF8-ERVK3-1, ZNF800, ZNF808, ZNF821, ZNF826P, ZNF83, ZNF833P, ZNF839, ZNF84, ZNF84-DT, ZNF845, ZNF860, ZNF862, ZNF875,
ZNF91, ZNF92, ZNF93, ZNFX1, ZNHIT1, ZNHIT3, ZNHIT6, ZPR1, ZRANB3, ZSCAN12, ZSCAN20, ZSCAN23, ZSCAN25, ZSCAN29, ZSCAN30, ZSCAN32, ZSCAN5A, ZSWIM1, ZSWIM3, ZSWIM4, ZSWIM7, ZW10, ZWILCH, ZWINT, ZXDC,
ZYX
